GO term: negative regulation of miRNA catabolic process
Species: Homo sapiens
Database: Gene Ontology annotations
Description: Any process that stops, prevents or reduces the frequency, rate or extent of miRNA catabolic process.
Identifier: GO:2000626
Synonyms: negative regulation of microRNA catabolic process
Parent terms: is a negative regulation of RNA catabolic process; is a regulation of miRNA catabolic process; is a negative regulation of miRNA metabolic process
Regulates: negatively regulates miRNA catabolic process
Aspect: biological process
Evidence codes: IDA direct assay

Genes annotated directly (2):
- QKI (QKI, KH domain containing RNA binding): involved in, IDA PMID:31792053
- TENT2 (terminal nucleotidyltransferase 2): involved in, IDA PMID:23200856; IDA PMID:31792053
